Organism: Homo sapiens
Source: KEA3, KinomeScan library
Content: kinases bound by a drug in KINOMEscan assays

Kinases bound (73):
ABL1 ABL2 ACVR1 ACVR1B ACVR2B ALK BLK BMPR1B BRAF CDC42BPG CIT COQ8A COQ8B CSNK1A1 CSNK1A1L CSNK1D CSNK1E CSNK1G3 DDR1 DDR2 EGFR EPHA6 EPHB6 ERBB2 ERBB3
ERBB4 FLT3 FLT4 FRK FYN GAK HCK HUNK KC1G1 KC1G2 KIT KPCD KPCD2 KPCD3 LCK LTK MAP3K20 MAP4K4 MAP4K5 MAPK10 MAPK8 MINK1 MK09 MK11 MK14
MP2K5 MYO3B NLK PFCDPK1 PGFRB PIK3C2G PIK3CA PTK6 RAF1 RIPK2 RPS6KA1 RPS6KA6 SLK SRC STK32A STK32B STK32C STK36 TGFBR1 TNIK VGFR1 VGFR2 YES1

Set: TAK-715
